microRNA set: GO0034711 inhibin binding
Species: Mus musculus
Database: miEAA, miRWalk GO mature

microRNAs (17):
- mmu-let-7b-5p
- mmu-miR-136-5p
- mmu-miR-145a-5p
- mmu-miR-149-5p
- mmu-miR-17-5p
- mmu-miR-181a-5p
- mmu-miR-190a-5p
- mmu-miR-19b-3p
- mmu-miR-210-3p
- mmu-miR-24-3p
- mmu-miR-29b-3p
- mmu-miR-324-3p
- mmu-miR-340-5p
- mmu-miR-455-3p
- mmu-miR-503-5p
- mmu-miR-541-5p
- mmu-miR-7b-5p
